Relations of Homo sapiens TMCC1-DT in curated interaction databases, through Pathway Commons

TMCC1-DT interacts with DDX39A (BioGRID) [PMID 32393512].